ectopic cerebral cortex pyramidal cells
Mus musculus, Mouse Genome Informatics, Mammalian Phenotype annotations of single-gene genotypes

the cerebral cortex pyramidal cell body resides in places other than the pyramidal cell layer of the cerebral cortex

Identifier: MP:0010012
Synonyms: ectopic cerebral cortex pyramidal neurons
Parent terms: is a abnormal cerebral cortex pyramidal cell morphology; is a ectopic neuron

Genes whose perturbation gives this phenotype (1):
- Kif14 (kinesin family member 14): Kif14<lag>/Kif14<lag> PMID:23308235
